Mitochondrial Cardiomyopathy
Rattus norvegicus, Rat Genome Database disease ontology annotations

A group of diseases in which the dominant feature is the involvement of the cardiac muscle, associated with abnormal mitochondria function.

Identifier: DOID:9000777
Synonyms: Mitochondrial cardiomyopathies
Parent terms: is a cardiomyopathy; is a mitochondrial metabolism disease
Evidence codes: ISO sequence orthology

Genes annotated directly (4):
- Fxn (frataxin): treatment, ISO PMID:24705334
- Gatb (glutamyl-tRNA amidotransferase subunit B): ISO from ClinVar PMID:30283131
- mt-Cytb (cytochrome b, mitochondrial): ISO from ClinVar
- Ppa2 (inorganic pyrophosphatase 2): ISO from ClinVar PMID:25741868
